HPO Gene-Disease Associations
Organism: Homo sapiens
Source: Harmonizome
Phenotype-causing gene mutations of human phenotypes from disease knowledgebases

## birth length greater than 97th percentile
Genes: GPC3, MTM1, PIGA, PTEN

## absent paranasal sinuses
Aplasia of the paranasal sinuses. (Human Phenotype Ontology, HP_0002689)
Genes: RUNX2

## hypoplasia of the musculature
Underdevelopment of the musculature. (Human Phenotype Ontology, HP_0009004)
Genes: ATP6V0A2, COLEC11, FBN2, GLE1, RBM8A, SALL4

## cranial nerve motor loss
Genes: SLC52A3

## irregular proximal tibial epiphyses
Anomaly of the contour of the proximal epiphysis of the tibia such that its normally smooth appearance is irregular. (Human Phenotype Ontology, HP_0006456)
Genes: COL11A1

## peripheral vascular insufficiency
Genes: AGXT

## ventricular extrasystoles
Premature ventricular contractions (PVC) or ventricular extrasystoles are premature contractions of the heart that arise in response to an impulse in the ventricles rather than the normal impulse from the sinoatrial (SA) node. (Human Phenotype Ontology, HP_0006682)
Genes: DSG2, DSP, NAA10, SLC25A20, TMEM43

## recurrent candida infections
An increased susceptibility to candida infections, as manifested by a history of recurrent episodes of candida infections. (Human Phenotype Ontology, HP_0005401)
Genes: SLC39A4, ZAP70

## lacrimal duct stenosis
Narrowing of a tear duct (lacrimal duct). (Human Phenotype Ontology, HP_0007678)
Genes: CD151, EYA1, PAX1, PTDSS1, TCOF1

## intimal thickening in the coronary arteries
Genes: GLB1

## pseudoepiphyses of hand bones
Genes: GDF5, NKX3-2, PCNT, RAB23, SALL1

## chronic pancreatitis
A chronic form of pancreatitis. (Human Phenotype Ontology, HP_0006280)
Genes: SLC37A4, SPINK1, XPNPEP3

## facial wrinkling
Excessive wrinkling of the skin of the face. (Human Phenotype Ontology, HP_0009762)
Genes: MED12, NAA10

## abnormality of the radioulnar joints
Genes: CANT1

## poor wound healing
A reduced ability to heal cutaneous wounds. (Human Phenotype Ontology, HP_0001058)
Genes: AIP, COL1A1, COL1A2, COL5A1, COL5A2

## diaphyseal sclerosis
An elevation in bone density in one or more diaphyses. Sclerosis is normally detected on a radiograph as an area of increased opacity. (Human Phenotype Ontology, HP_0003034)
Genes: ANO5, CA2, MTAP, SOST, TGFB1, TNFSF11

## episodic abdominal pain
An intermittent form of abdominal pain. (Human Phenotype Ontology, HP_0002574)
Genes: F12, HEXB, LPL

## abnormal platelet morphology
An anomaly in platelet form, ultrastructure, or intracellular organelles. (Human Phenotype Ontology, HP_0011875)
Genes: GATA1, HPS3, HPS4, HPS6

## nystagmus-induced head nodding
Head movements associated with nystagmus, that may represent an attempt to compensate for the involuntary eye movements and to improve vision. (Human Phenotype Ontology, HP_0001361)
Genes: GPR143

## increased urinary o-linked sialopeptides
Excretion of peptides conjugated to sialic acid in the urine. (Human Phenotype Ontology, HP_0003461)
Genes: NAGA, NEU1

## duplication of middle phalanx of toe
Partial or complete duplication of a middle phalanx of toe. (Human Phenotype Ontology, HP_0010202)
Genes: RAB23

## spinocerebellar tract disease in lower limbs
Genes: MAN2B1

## spondyloepimetaphyseal dysplasia
An osteochondrodysplasia that results_in abnormalities of bone growth located_in vertebral column, located_in epiphysis, located_in metaphysis. (Human Disease Ontology, DOID_0080027)
Genes: B3GALT6, DDR2, KIF22, MATN3, MMP13

## abnormal ossification of the pubic bone
Abnormal ossification (bone tissue formation) affecting the pubic bone, also known as the pubis. (Human Phenotype Ontology, HP_0009105)
Genes: COL2A1, GSC, RUNX2

## abnormal renal corticomedullary differentiation
An abnormality of corticomedullary differentiation (CMD) on diagnostic imaging such as magnetic resonance imaging, computer tomography, or sonography. CMD is a difference in the visualization of cortex and medulla. (Human Phenotype Ontology, HP_0005932)
Genes: BSND, INVS, NIPBL, PKHD1

## thickening of the glomerular basement membrane
Increase in thickness of the basal lamina of the glomerulus of the kidney. (Human Phenotype Ontology, HP_0004722)
Genes: CEP83, CFH, COL4A3, DGKE, GATA3

## absent vestibular function
Complete lack of functioning of the vestibular apparatus. (Human Phenotype Ontology, HP_0008555)
Genes: MYO7A

## impaired renal uric acid clearance
A reduction in the ability of the kidneys to remove uric acid from the serum. (Human Phenotype Ontology, HP_0004732)
Genes: MUC1

## absent vas deferens
Aplasia (congenital absence) of the vas deferens. (Human Phenotype Ontology, HP_0012873)
Genes: AR

## profuse pigmented skin lesions
Genes: PRKAR1A

